Set: POLR2AphosphoS5_G1E_mm9_2 (part 1 of 3)
Species: Mus musculus (genes given as human orthologs)
Database: Harmonizome dataset ENCODE Transcription Factor Binding Site Profiles
Set type: transcription factor binding site profile
Association: gene-transcription factor binding site profile associations by binding of transcription factor near transcription start site of gene in cell line
Measurement: transcription factor DNA-binding by ChIP-seq

Genes (7807):
MIR181C, HOMER1, MTARC1, GOLT1A, CD37, BTBD10, RNF4, DNAH1, HDLBP, ORC4, PNPLA3, NETO1, BAG6, BCL9L, MYDGF, MRPL51, CALM3, RIOK1, ICA1, WIPI2, SOCS2, STOML2, PSMD4, DDX10, MEF2D,
C9orf40, FADD, HLA-F, TSR3, DCAF8, H3C2, PRDM2, PSMD12, FRAT1, SLC25A37, ADIPOR1, LACTB2, MAP3K11, CHRND, PCDHA8, GPR12, STRADB, DSCR8, GTPBP8, CLXN, ATP5F1E, RPL12, ENOPH1, RIPOR3, SLC75A1,
GSE1, AVPR1B, WNT2, SP4, MED16, GBA1, PLA2R1, SNHG12, CA4, SAMHD1, RBM48, NMNAT3, CCK, RBBP4, SHISAL1, C1QL1, TNFRSF9, MTRFR, PRSS53, RRP12, TNRC6B, YARS1, DROSHA, PIGT, PDCD1,
GPER1, TNS2, ALPL, EEF1AKMT3, PRR18, CAPN1, FGFR1OP2, OCSTAMP, ERMARD, POLD2, TRIM9, OGFOD2, DDIT3, EPHA4, B4GALNT2, CD244, FERMT3, CRAMP1, SLC26A9, ANKRD10, MAP1LC3B, PPP2R3C, INO80, SRPRA, MIR874,
PASK, ICAM4, SNORD1C, IRGQ, TTC9, CC2D1A, SNORA75, ATG4B, B3GNT3, RNF152, FLII, RASD1, RPA3, STRA6, ACOT2, DAP3, PATE1, SIRT7, MIDN, ING4, BZW2, ANKRD33, RPL28, DAAM1, SNRPG,
NCAPG, PTHLH, KRTAP4-4, HADHA, ABCA1, LTBP2, LRRC14, ARPC3, RIIAD1, TMEM132B, TRMT2A, DAXX, BDKRB2, ZNF146, SNORD83B, MUC5AC, DNAAF10, VSX2, ZBTB41, MSLN, TMED1, RNASE4, TRAPPC4, MIR410, SLC12A9,
OTOF, SNORA68, TOMM6, LRRC46, STK24, PAK2, LBH, MAML2, CIBAR2, BAIAP2L1, PCDHB2, CNOT8, PAQR4, CDKN2AIP, C11orf24, IL17C, PCDHA12, BCAS3, DUSP1, NEURL1B, SNORC, RBM38, OR11L1, TPP1, GSTO1,
MC3R, TLE6, EIF4G1, MYG1, PDZD8, MOV10, FRY, ZNF503, LRRC8A, SLC4A3, RNF113A, AARS1, SH3BP2, SIL1, ELMOD3, AURKA, EEF2K, CCDC106, ATP5F1B, PARP16, GRINA, CHD9, EIF4B, IPPK, ARL2BP,
ELOB, GJB5, ABCA2, ANKRD23, INPPL1, HSBP1, TACO1, MYOG, ST6GALNAC4, DNAH17, ENO1, GIPC2, KLHDC2, SNAP29, ALOX15B, ECE2, ARF4, ABRAXAS1, PDXP, GPR183, SIGMAR1, LCMT1, PSMA6, NUDT14, DTWD2,
TUBGCP3, HACL1, UBAP2, TMEM190, RXRG, LRRN2, RNF220, HSP90AA1, SEMA7A, SUPT16H, RLN3, TSHZ1, NANOS3, SENP7, TRAM1, IGHMBP2, SLC1A1, HSPH1, SSTR2, P2RY14, CENATAC, RBBP8, TPRKB, ACTA1, PI4KA,
ADAM10, LAMTOR5, GSTZ1, PSMG4, CLDN5, MIR494, OTUD4, INHA, SLC40A1, WRAP53, LHPP, ASXL3, IL27RA, AASDHPPT, RIOX1, MIR210, PDZK1, SMNDC1, SPTY2D1, ZSWIM3, CAPN11, MAT2A, OR1A1, AMPD2, RPL10A,
SERPINE2, SLC25A29, POLE2, MRPL33, GDA, H2AC11, GET1, CENPP, NOP56, TTC23, BCL2L1, AGPS, TTC7A, GFAP, NSD1, CEP43, ACSS1, SPAG4, DMAP1, CDC20, FOXJ3, CXorf38, ZNF93, CCR10, POLR1B,
MRPS23, POU6F1, ZNF251, SETD2, OR13A1, PLA2G2A, RAB5A, KLF13, RNASEK, NUDCD1, EPHA8, CYTH4, TMTC4, MFNG, COG5, ACOT8, SPRY1, SLC34A2, PPIF, CUTC, TOMM70, NDUFA13, MRPS26, B3GNT7, ZBTB38,
BICD2, MMP24, HMX1, MIR25, TBL1XR1, KAT6B, GPSM3, APLNR, BAZ1A, TMEM132A, NOC3L, INTS7, AMZ1, SFTPC, IGFBP1, CAPZA1, UBE2E1, KLC1, MIR202, ATP6V1A, NLRC3, DPYSL2, MRC1, PANK1, DCLK3,
INPP5E, TRAPPC6A, TCTA, EPX, BCL2L11, ZSCAN18, SACK1H, SLC27A6, PSMD1, TUT4, EIF4A3, PRODH, ZNF296, SMG9, ZNF12, SIX4, VPS33A, FAM114A2, RNASE2, ATAT1, FXYD6, EP300, YWHAZ, CHRM5, FBXO9,
PGRMC1, ACLY, OR2B11, OSGIN1, ABHD16A, HP1BP3, ATP6V0D1, ELAVL1, TMEM108, ZNF750, GRIN1, RPL32, TFDP1, WARS2, USP31, KRTAP5-5, EXOSC8, RPL13, ABHD14B, PPP2R2C, LRG1, CDX1, DGKE, COMMD10, MROH2B,
LYRM4, FAM228A, OTOS, PPM1L, ZCCHC8, WNT1, MRPS18B, ALDH16A1, CDK6, FMC1, PDE4A, DNASE1L2, PALM2AKAP2, MED31, POLG, G3BP2, PPP6R2, MEIOB, TRIP13, NUDT16L1, PLPPR5, SHISA5, AFF3, GOT1, DDX31,
B3GNT4, GNB1L, CLDN22, ATP13A1, ERCC2, FABP5, OPALIN, AKR1B1, GLS, B4GALT3, HCFC1, HEXIM1, USH2A, FGF11, GORASP1, ESAM, IL25, HVCN1, KNOP1, FBXW8, YBX3, ZYX, DRAXIN, KLHDC8A, NELFB,
UBE3B, CCNG1, SLK, MYO18B, NKTR, PLEKHF2, ABCE1, CCDC77, ZBTB6, YES1, KRTAP21-1, LOC100130705, NFAM1, LRRC4B, ANKIB1, DUS1L, SKA3, CINP, ETNK2, NFYA, BRDT, ISOC1, TMEM273, HERC2, PPP1R12C,
GRP, MADD, WDR90, IFITM3, SAMD12, PLXNA1, BRCA2, BCL2L13, RAB10, UBR7, TSLIG3B, PLA2G4F, ADRA2B, LZTR1, FBXW7, RPS6KC1, PRMT2IP, BAZ2A, TMEM129, CHAD, HNRNPM, BORA, CAMK2N1, GALNT15, RCE1,
USP34, ADAT3, RANBP1, C1QL2, PPP1R11, TRIM47, GALE, HSH2D, ATXN2L, MLLT11, CLN3, AGPAT1, TRAPPC2L, CCDC51, MTFMT, ERAL1, SP3, KRTAP10-10, C12orf43, MRPS24, PLB1, GDF1, CIART, THOC6, XPO4,
PKNOX1, TTC36, CCDC38, SLC1A5, ECRG4, HEBP1, MIR127, MPND, CCDC142, SPATS1, RACK1, NR1H2, ERH, RNF123, TSLIG3A, PKD1, LYPLA2, SERINC2, MRPL18, LMF2, CABP1, LRRC17, MTG1, TAF13, RPL18,
MRPS27, PTPRO, RPS29, CDK5RAP3, C4A, TAF15, PSMF1, KRTAP12-2, BBC3, FAM43A, OR52B2, RAMP3, EXOSC6, FBXO5, NME3, GET3, HIVEP1, FAM3D, VPS39, TEX19, MRPS7, SAE1, FAM209B, CHGA, GFI1B,
HYOU1, TUBG2, COL19A1, SNORA65, MED30, UTS2, HJURP, SPATC1L, GPR157, ZDHHC8, TGDS, TMX3, OXA1L, TMT1B, CEP70, P2RX2, DDX46, CLIC4, GFM2, FOCAD, LSP1, SLC26A4, LGR6, GAB1, SGSH,
DNAJB14, KPNA2, TAL1, PMPCA, SPTBN1, CUEDC2, HSPA2, FXYD7, LCMT2, SPINK7, RASL11A, SIPA1L3, UGGT2, ZFAND2A, AHNAK, IDH3A, HSD17B8, UBTF, SMIM1, POLI, LCT, PANX2, PPP2R1A, CCN5, TIMM17A,
ZDHHC14, PPM1A, PRDX4, MIR23B, CDADC1, CYB5D2, MGAT5B, GALNT16, CREB3L3, ASAP3, SRD5A1, FZD8, MYH7, GHSR, RBM4B, DRC10, DLG2, NAA16, TM2D2, PRR7, ACSL1, UROC1, TDP1, DCAF10, LYRM9,
BLOC1S3, LDLR, CENPE, UBN2, UFL1, RORC, SLC24A4, CRMP1, TPR, SMYD3, IFFO1, INPP1, COLGALT1, GAS7, DTD2, H4C16, HDAC1, ALKBH6, H2BC8, LOC102723899, EMC1, TXN, CES1, CLCF1, FEN1,
YWHAQ, ZNF646, PCDHA2, WDR62, MN1, SESN1, PLCD1, MIR382, MRPL10, SRBD1, PTPA, GALK1, NAT14, GRM2, BOLA2, KRTAP4-3, POLM, ANGPTL6, TDRD3, TULP3, TANGO6, COX6A2, OBSCN, UBE3D, FOXK2,
ZMPSTE24, RAMP2, HYAL1, AP5B1, H2AC14, CHERP, YY1, CRYBB3, DCTPP1, SCGB3A1, RHBG, SPATA13, MAF1, TRIM2, LAMTOR2, FAM124A, KLHL40, TNNI1, NFATC2IP, SERTAD1, TMEM126B, RSAD1, SPTBN4, SLC39A9, PAN2,
SWSAP1, DDX5, MYCBP2, PQBP1, SNORD96A, WFIKKN1, GGCT, RNF208, NEIL1, TEDC2, GOLGA7, LTC4S, RBFA, GALNT2, NFKB2, VCPIP1, AK1, NEK7, TAS1R2, ARSG, SEZ6L2, MOB4, GPNMB, MIR34A, COPS8,
C14orf119, SEPTIN11, ZNF180, FCHSD2, DDX43, HSD17B12, CDK4, KIF9, PSMB11, FSCN2, PPP1R13B, ADAMTS5, HAL, PAIP2, ERI1, CCDC175, KHNYN, NAA38, SEBOX, ARL8A, DPP6, NOC4L, SHD, HM13, C2orf42,
ZC3H7B, ROCK1, DDA1, FAT2, DDX17, SNORD37, B3GALT4, CDC73, PHF14, TTLL12, RESP18, ARHGEF3, PAQR7, SNORA41, COL11A2, TFAP2E, PPCS, SLC30A1, ZZEF1, SNAPC2, MRPL41, ANAPC16, ATP1A1, IKZF1, SLC25A22,
CSNK1G2, MRNIP, KIF13A, DLGAP3, IFNAR2, ZNF799, AACS, CDH22, FLOT1, TC2N, RPS6KB1, TAAR5, DIPK2A, AOX1, ARIH1, PCDHB12, CAPN10, UNC5CL, DNAJB13, DCAF4, NLRP12, RPS23, FKBP3, CDK2AP1, PGAP3,
WDR74, MBLAC2, PRKCB, SHISA4, VPS35, DNAJB2, MMP23B, PLIN3, ANKS1B, PLRG1, EPHA3, ATXN1, ACTL7A, USP53, MRPL44, ZC3HAV1L, ALG3, DBR1, EPN1, AFF1, MRPS34, DNLZ, MYO1C, TMPO, TIMCC,
CEACAM1, DIO3, MAX, DNAJC7, TESC, LANCL2, SERINC4, GPCPD1, RTN4R, TMED6, ASPDH, GDF2, PDE4C, NSF, KCNJ8, FZD1, OAS1, UBQLN4, GNG5, DLEU2, SNORD15A, PTPN7, BCKDK, ORAI1, LIPE,
CDK5R1, AK2, BCCIP, AP3M1, WTAP, TAS1R3, SAFB, LRRC56, RPL19, DDB1, KCTD11, ACSL3, NUDT9, QSOX2, SNORA5C, CDC123, SUCLG1, SLC6A5, ZNF397, SMPD2, TNP2, RNF214, TMEM80, RNPS1, XPOT,
PPP1R14D, SLC35A5, SCRN3, OXSM, POFUT2, DDX55, TYMP, TMEM260, VPS72, DPM2, SNORD45C, AMD1P2, LEPR, FBXO30, CFAP44, FCGBP, PHF12, ODAD3, CLHC1, MRPL43, LMAN2, ERCC5, NOS1, UBIAD1, FOXO3,
C3, GTF2I, HTR1A, CLASRP, KCNN3, EXD2, MCM2, CENPH, MAEA, DRC3, SMAP2, ACYP1, INPP5F, ANKRD11, ANKRD37, VPREB3, RASGRF2, EIF3C, LRRC26, MCM3AP, BAIAP2, GDI1, SLC25A41, PIH1D1, PEX13,
HTR5BP, MAPK6, LSM4, DNAJB9, ZSWIM9, SCARNA2, VARS1, FUT8, TCL1A, GRB7, ARID1A, COQ10A, SLC37A4, ABHD16B, PSORS1C2, WDR36, COPS7B, DNMT3B, PTGDS, GK5, KLHL21, STK25, CAB39, C17orf100, KCNH4,
MAPK11, SOS1, UQCC1, TRRAP, TMEM167B, METTL18, CD163, LNPK, TASOR, EIPR1, COL1A2, C17orf107, PABPC1, NHERF1, MALAT1, GPRIN2, ZNF442, HSD17B2, H4C12, MSANTD1, MAPK15, PLCH2, ANP32A, SYMPK, DMPK,
DHX9, NFIC, SPSB2, KRTAP9-3, ZNF354B, CACYBP, REN, RREB1, TRMT61A, UCP2, TMEM127, ZSWIM1, CFAP100, SERPINB5, RAD23A, KLHDC8B, IRF2BP1, MZB1, SDHD, CAMSAP2, PNPLA6, BRCC3, NACAD, ZWILCH, BABAM2,
ACTR3, PTH2R, RDM1, ZNRF2, MEST, GPR176, RPL8, RNF151, PNPLA8, AFG1L, SPG21, ADAMTS12, MTNAP1, LSM6, TENT4B, HMGN1, NSA2, DEGS2, UQCRH, SOX14, HSPBP1, KRT80, FAM229A, KAZN, HOOK2,
BSCL2, SLC35H1, CCDC74A, PDCD2L, AHCTF1, CAMKV, C22orf23, GPLD1, RPL7A, TRIB3, SCT, RBIS, DNAJB11, SPATA24, ZFP64, SPINK2, SMARCC2, BPNT1, CLYBL, SYNJ2BP, PTGIS, NAA50, PITX1, RPS9, LBX2,
ZC3H8, SOX7, B4GALNT1, MIR150, CHCHD7, RELCH, KIN, CDK2AP2, TIGD3, RPA1, CHMP1A, AP1G2, NAT8, SQSTM1, LNPEP, ENDOG, ZNF688, PDRG1, BBS5, CHUK, RPLP2, CCT6A, CDC42EP3, VPS51, UBXN8,
GIPC3, MIR142, RNF112, KRT79, LCN12, RABAC1, ANAPC13, TMBIM4, CCNY, TK2, PLA2G5, MIR190B, THEM5, THEMIS2, DYNLT2, CALHM6, SIM2, LBP, OST4, CHCHD10, GATA2, RRS1, MSTO1, NWD1, THEM6,
TFPI, RALGAPA1, CD177, PDYN, SOD2, ZNF616, ITSN2, ACO1, NCAPH2, STYXL2, ZNF764, ECE1, HSP90AB1, NUP50, NCMAP, HADHB, R3HDM4, SRMS, OGDHL, RABGAP1L, HOXC9, DNAJC5, SLC17A9, HSPA8, ZFAND3,
ITM2B, SLC35D1, PROC, LHFPL5, PRMT9, USF3, EIF1, KCTD5, SLC25A48, NMUR2, KIF1B, RPL36AL, DOCK1, BLOC1S2, METAP2, ESCO1, REC8, WDR55, MELTF, SH3RF2, PSMA5, RRP7A, TCEA1, GINS4, GAPDH,
DRG1, H3C10, MIR200C, FAM117A, PDLIM5, PNO1, USF2, PLAU, SLC25A42, PRR11, OLIG3, C15orf40, C4B, PCDHA10, SPPL2C, KRT7, IER5, TBX4, TXNDC12, SPRYD7, ADAMTS10, SNORD49B, SLCO5A1, MEMO1, IZUMO1,
RTL6, RRM1, CSDE1, FRAT2, KATNAL1, H1-1, ARID4A, PAQR6, QPCTL, THAP1, FAM114A1, SLC3A2, DOP1B, FBXW9, TONSL, TNFRSF14, CCNF, TRIM52, NSMF, PRR12, PCDHGA12, FBXO32, SNRPB, FKBP11, DIP2B,
SEPTIN1, HOXD13, CGGBP1, ARL5C, RCL1, ELOC, STAT1, PEX1, ADRA1D, HUWE1, MOB3A, PRUNE1, PDK1, CHRNA10, SLC25A10, MYOM3, NDUFB7, EML1, ZNF512B, EPHB1, SESN3, HNRNPLL, ADAM15, HSPB6, RAB27A,
NFS1, ORAI3, PCED1A, COX7A1, SERPINA1, ECSIT, RETSAT, NUP58, EXOSC1, GUCY2D, IRGM, SLIT1, OSTM1, STARD3, RARA, ING1, MED21, PFDN2, RBM26, PRELID3B, MTFP1, UXS1, EDF1, MIR21, BABAM1,
COA6, RHOT2, SIN3A, KRTAP4-8, GRIK5, EXOSC4, GPR25, ATP6AP1, CD44, ALK, SLC44A2, PANK4, INSL3, PYGO2, VPS28, BRIX1, ZNF761, GGTA1P, BBIP1, SPESP1, MAB21L4, PKD1L2, SNORD32A, SPIC, CNPY2,
MIOX, ATP1B3, WDR4, HGFAC, ZFYVE19, PHOSPHO1, PDIA3, PTPMT1, COL23A1, NYAP1, PGLS, AFG2B, PRKDC, TMEM144, SPOUT1, CCDC174, SLC30A5, USP36, SPC25, TMEM145, SPEG, CREBBP, GRIK4, CHI3L1, MARCKSL1,
SACK1C, NUP35, UCK2, APLP2, POLE4, DHX32, AMER2, PHTF1, ZNF668, CRYGC, KBTBD4, ISCA1, KEAP1, GATB, ZGPAT, TMEM210, VPS54, MRE11, PTGS1, SYT2, MAP3K9, CCDC141, RBM5, LRCH3, USP19,
NUFIP1, ANKRD49, RPS11, TPD52L2, GTF2F1, KHDRBS1, RASL10A, TAF10, SPTSSA, TUBB4A, MB, FANCM, PI4KB, RASGRP2, RAB6A, LAP3, EME2, AURKC, NCLN, LDHD, SLC35B2, SARDH, FBXL16, ASGR1, TCF19,
ATP5F1D, ZFP62, RNF20, LRP10, CITED2, DCAF11, JMJD7, TXNDC9, VAT1, MPPE1, NARF, COG8, TSEN34, APEH, C11orf71, TRNAU1AP, ADAMTSL2, BTNL2, MIR93, HMGB2, NEDD9, RBM7, SNORA47, HSPE1, TMEM116,
AQP11, MED29, PCDHGB5, IDH3B, PHF21A, SMYD4, RHBDL1, PPP1R14A, TUBGCP5, ITGAE, TTLL4, COA8, GPC2, MAGI1, ZGRF1, LRRC10, METTL25B, IER3IP1, NTRK2, ZC3H4, IL17B, CFAP73, NDUFAF4, PUM1, MAPK8IP2,
ARHGEF25, SSBP1, CNOT1, SPOCK1, POM121L12, CLIC3, SLC12A2, ALG1, RAB15, SLC5A10, PIEZO1, PABPC4, BTG1, MIR191, RPL22L1, ARL16, ZNF655, GDI2, SNHG9, WDR45B, KRTAP4-9, VEGFB, LOC646862, NUDT8, B3GNT2,
WDR73, RPL15, TBPL1, CD248, CEP20, YRDC, SDF2L1, KCTD2, DUSP11, MPC1, LSM14A, NKX2-8, KCNN2, CCDC43, LUC7L2, WHR1, NDUFAF3, CDIN1, GLB1L, MYRIP, PLPP7, CD8A, STRN3, CLDN4, NDUFA6,
MPC2, THPO, STON1, LIPA, AKAP1, AP3B2, MIR92A1, CTXN2, ZDHHC24, CEP112, ZFHX2, PI4K2A, KLHL42, TMUB2, TSSK1B, C16orf90, NAIF1, TSPAN5, YIPF1, ZDHHC5, GIPC1, SDF2, ZNF385A, SSTR4, PCDHB13,
H4C9, RIBC2, RPP25L, NOLC1, GRM6, MPPED1, KBTBD7, CEP57L1, NPEPL1, NIT2, HIPK4, FUT9, NEK8, RNASET2, NME1, MOCOS, ANGEL1, SCRT1, KCNC2, DNAJC14, MRPS10, ERN1, MLST8, MIR17HG, ELP2,
ATE1, LAMB3, MACC1, ALDOA, CD8B, SLC35C1, XPNPEP3, GPALPP1, ASXL2, RECQL5, OR2AT4, ABCF3, OPRK1, GPS2, PPFIA1, ZNF692, MCM8, CNNM2, MIR301B, PYM1, H3C11, NME6, EIF2S3, CYB5R1, TAP2,
B3GNT9, NGDN, MRPS35, PRSS12, FGF19, TBKBP1, CDCA3, H1-9P, VAMP5, LAT, SRF, RAD17, RPS10, DIMT1, TMPRSS3, NAXD, MRAS, UPK3BL1, RRP1, RFNG, SPATA32, TRAPPC13, IPO9, GRM4, COX6B2,
SLC25A39, GCGR, CLCNKB, FTL, EXTL2, CCDC25, SMIM17, MIEN1, DSP, SSU72, CR1L, NRGN, AP5Z1, TINF2, GALT, CAPRIN2, CUL1, MTHFR, PDXK, SLC27A3, GATA5, EIF4A1, DCTN6, BACH1, SH3GL1,
MSL2, TMEM239, RPS4X, KAZALD1, NAGS, CACNG2, PRKAG2, CPNE9, EHD3, SHROOM1, PRSS54, PROM2, RPIA, PSAT1, HADH, GABBR2, C2orf72, SNAPC4, IKZF4, TSPYL3, TAB2, GGA1, NPRL2, AARSD1, ADI1,
ATP6V1B2, TIPIN, PDCL, GNAI2, PLEKHD1, PHKG1, TMX4, RBM12B, SLC39A3, MNMIP1, ZNF768, ALYREF, ACYP2, XPO1, GON7, POLG2, SNORA24, TMIE, CIRSR, CNBP, MSRB1, SC5D, SLC22A12, GMIP, TIMM29,
SINHCAF, CAMKK1, CHPF, RNF10, NTN5, KRT6A, NUP210, SMCR8, REX1BD, ELOVL5, TM7SF2, ILF2, SRP68, ZNF526, CILP, TRMU, ZCCHC17, ATCAY, EPB41L1, ACTRT2, SNORA78, BRWD1, RC3H1, ANAPC2, UQCC4,
RPL37A, MIEF2, LOXL4, ARL15, FGF20, EEF1D, RASD2, SIT1, SFR1, RAB11FIP4, TRA2A, MRPL48, PIDD1, MXI1, ELOVL4, GPIHBP1, NDUFAF8, OPRL1, CHCHD1, SLC67A1, ZKSCAN5, ACADSB, DUS2, CEP68, SIK1,
CLDN9, FABP3, DOK7, ANKHD1, FGF3, TRAPPC10, TMEM123, GJB4, NPY2R, ANO2, BCAT1, METTL21A, DUSP29, PCLAF, NR0B2, DTD1, HOXC4, KCTD7, RPP14, EEIG2, TRIM59, NDUFA3, GCLC, SNORD110, RNFT1,
GGNBP1, INSYN1, RGS14, MIR429, RUMY1, PLEKHG6, ZBTB1, TMCO1, PCDHA5, FSCN1, HERC1, MLXIP, DESI2, PCDHGB3, GUK1, STN1, MSMP, PCP2, CSE1L, ASIC3, USP1, ITPK1, PMS1, EFCAB14, POFUT1,
ZFC3H1, RPL31, U2SURP, CHRM1, RWDD2A, SEL1L, ZDHHC12, GABARAPL2, POM121, GSPT1, ZNF639, H2BP2, ETS1, CYB5D1, ASIC1, RBBP6, GALNT14, FSTL3, CDNF, CENPA, TBC1D4, POLR3G, PHOX2A, GOLGA1, BTD,
RAB33B, KCNK12, MIR299, VHL, RAB7B, LHX9, DCUN1D5, AMH, MTDH, SLC22A7, NAA11, RPS26, CSK, TRMT10A, TBCCD1, SKA2, CEP97, ALKBH7, SPACA4, SUPV3L1, ALG2, H2AC6, FAM227B, ZNF672, ELF1,
TOX4, THADA, CLDN3, ZMIZ1, FREM2, ASPHD1, INCENP, UGCG, METTL16, SLC22A6, MMAA, DDX54, RBM22, LYVE1, GPBP1L1, LRRD1, MST1R, RANBP9, ABI1, RBMXL1, RNASE6, CYREN, MARS2, PRDM12, ACTL7B,
OXNAD1, TMTC1, C10orf71, CIMAP1D, TIA1, UBR5, CENPT, KCND3, B3GLCT, TACC3, AMHR2, IL3RA, TRIM28, JMJD6, MED19, LAX1, PCDHA4, UCN2, MYNN, MED15, RARS2, RASAL1, PRR23A, EPO, CNOT10,
ATP5PD, SAPCD1, GSTP1, PPY, UBE2N, ATXN7L3, TRIM27, CYP11B2, DLX3, RHBDD1, NRIP2, TBC1D30, USP29, MMEL1, C14orf180, AIRE, GTPBP6, ASB1, RPS7, RRAGA, EIF4E, GASK1A, PTBP1, ACP3, EZH2,
VDAC1, DNMT3L, COL4A3, UBE2J2, TRIM39, CREB1, PTPN2, HMX2, ASH1L, TYMS, TMEM238, KRTAP2-4, MAPKAPK5, SLC22A1, NRARP, UPB1, CLUH, GPR75, MASP2, FKBP4, GPR151, DNAJC11, APRT, SNORA64, KRTAP4-7,
B3GNT8, EXD1, CEP57, PON3, NUBP2, H3C8, URB2, FLT3LG, TMEM60, ZSCAN22, ABHD18, ANKRD12, TBL2, SLC33A1, SHOC2, DEFB128, U2AF1, GIN1, MIR433, AGO3, KRTAP9-9, TOR1AIP2, POU2F1, ORC1, FBXL20,
SPAG9, TRIM44, CLASP2, MIR17, HERPUD1, MCAM, BCL7A, GSTM2, ABHD4, STPG4, PGM2, NR2E3, H2BC17, DTX3L, CTBP1, GAR1, GLOD4, ADAM1A, EMC9, NUP210L, EFNB2, QNG1, STX11, AP2A2, GPR132,
GOLIM4, DDX28, COPS5, MND1, SRSF1, FUBP3, GLP1R, ZMYND11, KCNIP2, CCNC, SWAP70, ZBED4, ELK4, CIMIP5, SLAMF8, NDE1, ZNF703, COPS9, BTF3, SFTPB, BIRC5, DDX6, DOK2, EEF1B2, SLC25A3,
KLF11, EMC2, CREBZF, CD81, MRPS18C, BLOC1S5, ATP2C2, DNAH7, MMP25, FREM3, PIGV, MAN2C1, NFE2L2, RBM8A, MLLT10, NCS1, PDCD7, TLCD3A, SNORD38A, MASTL, CA2, ZNF395, TRIM63, UPK3A, OSTC,
DRC12, SHE, RFX7, NOB1, KDM8, RAB43, CFAP90, IDO1, PTPRVP, PRKAR1B, MRPS28, CALML5, TMC2, SYCE1, MED1, LAMTOR1, COL7A1, TXNDC17, RRP36, RDH14, L2HGDH, EIF4H, RAI1, RAB5C, H2AX,
TPRN, AP1B1, GPATCH2L, RRP15, NR1D2, ELAC2, SNHG4, TMEM107, OR2Z1, LYPD1, IGF2BP1, CYB5R5, CNIH2, ZDHHC16, PSD, STRA13, SLC9D1, OR10K2, CDK13, PDCL3, GGPS1, TMBIM6, UBOX5, HDGFL3, RBX1,
KAT2A, USH1G, ACADVL, FDX2, NUP85, JSRP1, MIR22HG, HK2, H1-8, EED, FERRY3, ENGASE, STXBP3, CBX3, C2CD4D, DEF6, CACNG5, IFT80, MIR668, MTX2, NEDD8, CYB561D2, PEG3, TSSK3, MARVELD2,
CAPZB, SEPTIN4, NIBAN3, CTCFL, PCDHB10, ARFGEF1, P3H4, GDPGP1, KLHL20, ATP5IF1, FADS6, MFAP1, TBC1D10C, DLST, PEX11G, ZBTB22, MCC, PAX9, CLDN11, C2CD4C, SLC6A12, GAB2, SORBS1, RAB11FIP3, TIMM8A,
HHEX, SLC16A11, DDX56, PNPT1, COMMD1, THRSP, ZC3H7A, DENND1B, XKR8, TIMM17B, EVA1B, PRR22, FOXI3, CIAPIN1, TSKU, G0S2, SLC16A1, GNE, PHKB, CARNS1, GNPTG, OGFOD1, SPINK5, KRTAP4-2, ALLC,
TM6SF2, KLHL26, DLEC1, SNORA16A, FAAP24, IFI35, DYRK2, SLC25A36, LGALS1, COX20, PRSS22, AXIN1, GAL, MXD3, PNLIP, MRPL52, ILF3, SUPT5H, THAP4, RNF222, SDF4, SAFB2, COX14, NOL8, RNF223,
STX4, AXL, KCNK3, CWC27, PKN1, USP38, PRIMA1, NPC1L1, DYRK1B, PEDS1, PRMT6, MGAT1, UTS2R, RCC1, PNKP, HOXD4, NAB2, NAGLU, SEC14L4, SCX, THAP6, COX16, SCAF8, TMEM87B, POU4F2,
RBM25, CCL22, FTMT, RPS6, POLR3D, CD55, CREG2, SNUPN, ERGIC3, LKAAEAR1, HACL2, H2BC4, MAZ, MTA2, FBXO21, OR2W3, LRRC32, MTERF3, DNM2, H2AZ1, LYZL4, MPP7, NMRK2, CBLB, NBEAL1,
CHAC1, MFAP3L, SEH1L, SOX8, SNX5, PPP1R2, JMY, NAV1, CUL9, RGS7BP, RNF111, ATG12, CIDEB, GZMM, CAMKK2, PIGW, GANC, PRADC1, SMTNL2, SNORD73B, CPSF7, ITIH3, CTRL, SLITRK5, FNDC4,
LCAT, LIMD1, LRRC3C, FBXO22, LARP1, SEC61B, KPNB1, CHST11, MEAK7, SPRTN, PLD4, ZFP2, MIS12, SUSD2, ADAM17, MKRN2OS, SLC15A3, KBTBD6, RPS5, MIR9-3, KRTAP1-5, TPSB2, KIF14, SMN1, RCC1L,
PCDHB9, TFRC, ARL6IP4, SEPTIN3, HPDL, NKAIN1, ANAPC7, ARHGAP17, ARAP3, TRPV2, RAC2, TUBB1, BPIFB2, ST3GAL3, MESP2, SMCHD1, SDR16C5, VCP, LDLRAD1, NISCH, CORO1B, PNPO, ATP5MC2, KLHL30, RPS18,
PDHX, SUPT3H, C2CD5, INTS13, PLPP1, VEGFA, TERF1, GJB3, ZNF329, WRNIP1, RINT1, SENP6, RXFP3, MAP7D1, TACR1, RAB2B, ITGA4, VMA22, DESI1, CBLN4, LIPT2, HGH1, LGALS9, DPAGT1, KHK,
CYB5R3, MIR1306, LY6G6E, ZC3HAV1, TSLIG1, LDHAL6B, FBXO48, MIR200B, PAM, IMP3, PLEKHJ1, SLC38A1, CABYR, SNORD33, TRAF7, CD160, ZFP91, AGBL5, POLR2A, PPIA, SACK1G, DIXDC1, RPL37, SPINT1, MARVELD1,
HCRTR1, BOK, ACTBL2, BAG2, LIMD2, ATP10A, CERS1, GRK6, POLD1, HHIPL1, MIR411, EMP3, NAGA, FKBP10, RNF207, MTMR2, TSHZ2, CHMP1B, DPP9, SNORD88C, SNORD45B, KDELR1, TEX36, C18orf32, RRN3,
PUS10, MVK, CUL2, PSMC2, CSNK2B, CDK5R2, TNIP2, ALOXE3, FAM187A, NLGN2, ALKBH8, SLC25A21, STARD7, OSCAR, BSG, KCNJ14, MAB21L1, STK16, CCT4, RNF43, MYO7A, PCK1, MARS1, CAND1, ZNF367,
TGS1, GSX2, LHFPL3, MESP1, DERA, OR10Q1, NTSR1, LTN1, TOR4A, CDKN1C, MOGAT1, TTPAL, DLL3, FIRRM, TARBP1, IRAK1BP1, RNF31, COX8BP, BPHL, ADM2, SCD5, CYCS, SUSD3, MRPL47, CYSTM1,
MICAL2, RIBC1, NMNAT2, PRSS56, SETD1B, AP5S1, PRSS27, CENPC, TMED2, XPO6, ZNF316, PGAM1, LAMA5, MAMDC4, SLC19A2, YOD1, HBS1L, LYRM2, EPOR, SMC1A, PYY, LCE3C, OXTR, BRD2, KRTAP10-4,
NDUFS8, VCF1, SNX6, ALS2CL, ICAM5, NAMPT, KNL1, CPSF2, H1-2, NAALADL1, TOLLIP, TPSG1, DDAH2, PIBF1, ZBTB11, RAD18, IFT172, PDCD2, TTC22, JAML, IFITM10, ACTR6, CAPRIN1, KLK12, SERINC5,
STX18, KATNB1, GJC2, ACD, MAP2K7, TTC9B, SNAI1, WNT6, KNTC1, RNF167, EXOC3L4, DZIP1, HCRTR2, KRTAP1-4, POU3F3, ZFP3, B9D2, ISY1, APOL2, EIF2S1, ANXA7, VAMP1, RPS27A, TNNT2, CORO6,
ST13, RPP38, RSPO4, TMEM179, PPIP5K2, NUP188, RPL13A, CD24, PIGL, PHTF2, TMEM150A, TLX2, RNASEH2C, CYP27B1, LOC100129924, ZNF410, NLRC5, QTRT1, KLF9, MBTD1, PDSS1, DANCR, MSH3, MRPL34, ORAI2,
PALM, INF2, ADSL, FAM193A, HSF4, SLA2, GCLM, PIM2, GDAP1, LHX3, XIRP1, DPH7, CMPK2, CDT1, KCTD3, AMMECR1L, SH3PXD2B, ALDH6A1, PTGR2, HSD17B1, MRPL30, UQCRC2, AKT1, IST1, SMIM13,
PPARA, PLD6, BPNT2, MIR451A, SNX1, TRAP1, ANAPC5, DPM1, TFR2, CRTC1, AKAP6, PDE12, FBXL14, GBX2, MCM5, ARID3A, HELQ, CHCT1, SNORA21, EPDR1, PADI4, MRPL46, RPL27, SAA2, TEDC1,
SP1, RBM27, CD82, SOX15, PDGFB, H2AC7, AKAP19, SMC2, SCAI, CITED4, C19orf25, TSTD2, C15orf61, ATF2, BAK1, CTBS, PAGR1, RAF1, CMYA5, TRMT44, ARTN, TYW1, GPR45, FAF1, IRF2BP2,
MIX23, BRPF3, PRDM11, OR51S1, CALR, STRAP, H4C4, DRC5, MACO1, GLUL, RANBP6, CLIP2, PGK1, CTDP1, FLNB, ADGRB2, SPRING1, MCL1, PPEF2, ZSCAN10, DENND4A, SBSN, SERGEF, CLTC, SMIM7
